Slc55 family of mitochondrial cation/proton exchangers (SLC55)
Drosophila melanogaster, FlyBase gene groups

Identifier: FBgg0001664
Parent terms: subgroup of Transmembrane carrier proteins (SLC)

Members (2):
- Letm1 (Leucine zipper and EF-hand containing transmembrane protein 1)
- CG5989 (uncharacterized protein)
